Organism: Homo sapiens
Source: Enrichr library huMAP
Set type: proteins that physically interact with the named protein or belong to its complex
Resource: http://proteincomplexes.org/

Genes (25):
RPL31, TUFM, RPL23, YBX1, RPS9, RPS15A, CALU, RPL6, RPL18, RPL3, RPL15, RPL27, RPL18A, RPL7, P4HB, HNRNPC, INHA, RPL21, RPL35, NACA2, RPS8, ENO3, CANX, RPS3A, RPLP2

Gene set: CALR
